Organism: Homo sapiens
Source: GenCC gene-disease validity submissions

Genes (1):
- TERC (telomerase RNA component): definitive (autosomal dominant, Ambry Genetics); definitive (autosomal dominant, ClinGen) PMID:9335332 PMID:11520856; moderate (autosomal dominant, Genomics England PanelApp); strong (autosomal dominant, Labcorp Genetics (formerly Invitae)) PMID:11520856 PMID:11574891; 2 more

Disease: dyskeratosis congenita, autosomal dominant 1
Identifier: MONDO:0007485
